Endothelial progenitor cell, Blood vessel
Mus musculus, CellMarker 2.0

Cell Ontology: CL:0002546
Papers: Endovascular progenitors infiltrate melanomas and differentiate towards a variety of vascular beds promoting tumor metastasis. Nature communications 2019 (PMID 30604758) | Cardiovasc Res. Cardiovascular research 2021 (PMID 34478521) | Resident vascular endothelial progenitor definition and function: the age of reckoning. Angiogenesis 2021 (PMID 34499264)
Tissue: Blood vessel
Condition: normal

Marker genes (21):
- Fli1 (Fli1 proto-oncogene, ETS transcription factor): experiment (PMID 30604758)
- Vwf (Von Willebrand factor): experiment (PMID 30604758)
- Cdkn1c (cyclin dependent kinase inhibitor 1C): experiment (PMID 30604758)
- Gata2 (GATA binding protein 2): experiment (PMID 30604758)
- Sox9 (SRY (sex determining region Y)-box 9): experiment (PMID 30604758)
- Ets2 (Ets proto-oncogene 2, transcription factor): experiment (PMID 30604758)
- Nfatc4 (nuclear factor of activated T cells, cytoplasmic, calcineurin dependent 4): experiment (PMID 30604758)
- Tie1 (tyrosine kinase with immunoglobulin-like and EGF-like domains 1): experiment (PMID 30604758)
- Lyve1 (lymphatic vessel endothelial hyaluronan receptor 1): experiment (PMID 30604758)
- Il33 (interleukin 33): experiment (PMID 30604758)
- Sox18 (SRY (sex determining region Y)-box 18): experiment (PMID 30604758)
- Cdh5 (cadherin 5): experiment (PMID 30604758)
- Pecam1 (platelet/endothelial cell adhesion molecule 1): experiment (PMID 34478521)
- Esam (endothelial cell-specific adhesion molecule): experiment (PMID 30604758)
- Cldn5 (claudin 5): experiment (PMID 30604758)
- Kdr (kinase insert domain protein receptor): experiment (PMID 30604758)
- Dll4 (delta like canonical Notch ligand 4): experiment (PMID 30604758)
- Nos3 (nitric oxide synthase 3, endothelial cell): experiment (PMID 30604758)
- Bst1 (bone marrow stromal cell antigen 1): reported as CD157; review (PMID 34499264)
- Ets1 (Ets proto-oncogene 1, transcription factor): experiment (PMID 30604758)
- Aldh1a1 (aldehyde dehydrogenase family 1, subfamily A1): experiment (PMID 30604758)
